Organism: Schizosaccharomyces pombe
Source: Gene Ontology annotations
Aspect: biological process
Evidence codes: IEA electronic annotation

Genes annotated directly: involved in, IEA (9):
cbf5, deg1, pus1, pus2, pus3, pus4, pus7, pus9, trm2

Further genes annotated to more specific terms (96):
- qtr1 (queuine tRNA-ribosyltransferase)
- uba42 (thiosulfate sulfurtransferase)
- pgp1 (metallopeptidase Pgp1)
- elp5 (elongator complex subunit Elp5)
- trm7 (tRNA 2'-O-ribose methyltransferase)
- ctu2 (cytosolic thiouridylase subunit Ctu2)
- trm112 (methyltransferase complex regulatory subunit Trm112)
- trm11 (tRNA (guanine-N2-)-methyltransferase catalytic subunit Trm11)
- trm9 (tRNA (uridine) methyltransferase trm9)
- slm3 (tRNA (5-methylaminomethyl-2-thiouridylate)-methyltransferase)
- trm734 (protein Trm734)
- rit1 (initiator methionine tRNA 2'-O-ribosyl phosphate transferase)
- nop58 (U3 snoRNP protein Nop58)
- bmc1 (Bin3 family regulator)
- ats1 (RCC domain-containing protein Ats1)
- mrm202 (2' O-ribose methyltransferase Mrm2-like protein)
- tad1 (tRNA specific adenosine deaminase)
- nop2 (RNA methyltransferase Nop2)
- dus3 (tRNA dihydrouridine synthase Dus3)
- trm1 (tRNA (guanine-N2)-dimethyltransferase Trm1)
- trm140 (tRNA (cytosine) methyltransferase)
- abh1 (alpha-ketoglutarate-dependent dioxygenase)
- cgi121 (EKC/KEOPS complex subunit Cgi121)
- trm12 (tRNA 4-demethylwyosine alpha-amino-alpha-carboxypropyltransferase Trm12)
- dph3 (diphthamide biosynthesis protein Dph3)
- dus4 (tRNA dihydrouridine synthase Dus4)
- cbr1 (cytochrome b5 reductase)
- urm1 (ubiquitin-like protein modifier Urm1)
- trm61 (tRNA (m1A) methyltransferase complex catalytic subunit Trm61)
- elp4 (elongator complex subunit Elp4)
- naf1 (snoRNP assembly factor Naf1)
- tad2 (tRNA specific adenosine-34 deaminase subunit Tad2)
- trm13 (tRNA 2'-O-methyltransferase Trm13)
- qng1 (protein qng1)
- cdh1 (SSU rRNA dimethylase)
- elp1 (elongator subunit Iki3)
- gar1 (H/ACA snoRNP pseudouridylase subunit Gar1)
- pmt1 (DNA methyltransferase)
- ctu1 (cytosolic thiouridylase subunit Ctu1)
- trm6 (translation initiation factor eIF-3 gamma subunit Gcd10)
- sua5 (SUA5/yciO/yrdC family protein Sua5)
- kti12 (elongator complex-associated protein Kti2)
- spb1 (rRNA methyltransferase Spb1)
- mra1 (18S rRNA pseudouridine methyltransferase Mra1)
- SPOM_SPBC1861.05 (carbohydrate kinase)
- ppm2 (tRNA methyltransferase Ppm2)
- fmt1 (methionyl-tRNA formyltransferase Fmt1)
- trm44 (tRNA (uracil-O(2)-)-methyltransferase)
- tit1 (tRNA isopentenyltransferase)
- tgs1 (RNA methyltransferase Tgs1)
- til1 (tRNA(Ile)-lysidine synthetase family protein)
- SPOM_SPBC4.02C (rRNA methyltransferase)
- bud23 (S-adenosylmethionine-dependent methyltransferase)
- kae1 (EKC/KEOPS complex N(6)-L-threonylcarbamoyladenine synthase subunit)
- trm10 (tRNA m(1)G methyltransferase Trm10)
- elp2 (elongator complex subunit Elp2)
- trm8 (tRNA (guanine-N7-)-methyltransferase catalytic subunit Trm8)
- tyw3 (wybutosine biosynthesis protein Tyw3)
- thg1 (tRNA guanylyltransferase)
- nfs1 (cysteine desulfurase Nfs1)
- nop56 (U3 snoRNP protein Nop56)
- rcm1 (rRNA methyltransferase)
- trm141 (actin binding methyltransferase)
- trm402 (tRNA (cytosine-5-)-methyltransferase)
- pcc1 (transcriptional regulator Pcc1)
- dus2 (tRNA dihydrouridine synthase Dus2)
- mrm1 (ribose methyltransferase)
- elp6 (elongator complex subunit Elp6)
- bud32 (serine/threonine protein kinase)
- fib1 (fibrillarin)
- mtl16 (methyltransferase Mtl16)
- bmt5 (rRNA (uridine-N3-)-methyltransferase Bmt5)
- tum1 (thiosulfate sulfurtransferase Tum1)
- mss1 (GTPase mss1)
- tsr3 (SSU-rRNA maturation protein Tsr3)
- pcm1 (mRNA 5'-cap (guanine-N7-)-methyltransferase Pcm1)
- trm401 (tRNA (cytosine-5-)-methyltransferase)
- tyw1 (wybutosine biosynthesis protein Tyw1)
- tcd1 (Moeb/ThiF domain-containing protein)
- ips1
- gon7 (EKC/KEOPS complex subunit Gon7)
- nhp2 (box H/ACA snoRNP complex subunit Nhp2)
- dus1 (tRNA dihydrouridine synthase Dus1)
- tad3 (tRNA-specific adenosine deaminase subunit Tad3)
- trm732 (tRNA methylation protein)
- snu13 (U3 snoRNP-associated protein Snu13)
- rrp8 (rRNA methyltransferase Rrp8)
- nat10 (rRNA/tRNA cytidine N-acetyltransferase)
- tan1 (tRNA acetyltransferase)
- trm82 (tRNA (guanine-N7-)-methyltransferase subunit Trm82)
- bmt2 (rRNA (adenine) methyltransferase Bmt2)
- qtr2 (queuine tRNA-ribosyltransferase accessory subunit Qtrtd1/Qtr2)
- elp3 (elongator complex histone acetyltransferase subunit Elp3)
- nop10 (snoRNP complex protein)
- mrm2 (2' O-ribose methyltransferase Mrm2)
- trm5 (tRNA (guanine) methyltransferase Trm5)

GO term: RNA modification
The covalent alteration of one or more nucleotides within an RNA molecule to produce an RNA molecule with a sequence that differs from that coded genetically.
Identifier: GO:0009451
Parent terms: is a RNA metabolic process; is a macromolecule modification
Child terms with annotated genes: rRNA modification (25); RNA methylation (44); pseudouridine synthesis (14); tRNA modification (77); base conversion or substitution editing (3); mRNA modification (6); snRNA modification (8); mitochondrial RNA modification (7); RNA acetylation (2)
